# PMC7969609 F9

Organism: Homo sapiens
Source: Enrichr library PFOCR Pathways 2023
Set type: genes read from a pathway figure of a published paper
Resource: https://pfocr.wikipathways.org/

Genes (20):
RAF1 FRK TRAF2 TRADD MAX SRF MYD88 DAXX MIP MAK ECSIT NLK GCK FLNA TNF MPI MEF2C FAS CD14 TAB2

Study: PMC7969609
